3H-Xanthen-3-one, 2,6,7-trihydroxy-9-methyl-
Homo sapiens, DSigDB

Evidence: PubChem bioassay activity

Targets (74):
- ABCB1 (ATP binding cassette subfamily B member 1)
- ABL1 (ABL proto-oncogene 1, non-receptor tyrosine kinase): IC50 0.83468 uM
- ALPL (alkaline phosphatase, biomineralization associated)
- APOBEC3G (apolipoprotein B mRNA editing enzyme catalytic subunit 3G): Average IC50 0.61 uM
- BAZ2B (bromodomain adjacent to zinc finger domain 2B): Potency 1.7783 uM; Potency 4.4668 uM
- BCL2L1 (BCL2 like 1)
- BLM (BLM RecQ like helicase): Potency 14.1254 uM
- CACNA1H (calcium voltage-gated channel subunit alpha1 H)
- CASP6 (caspase 6)
- CBX1 (chromobox 1): Potency 0.7079 uM
- CFTR (CF transmembrane conductance regulator)
- CTDSP1 (CTD small phosphatase 1)
- CYP2C9 (cytochrome P450 family 2 subfamily C member 9)
- DLD (dihydrolipoamide dehydrogenase)
- DNMT1 (DNA methyltransferase 1)
- DRD1 (dopamine receptor D1)
- DUSP3 (dual specificity phosphatase 3)
- EHMT2 (euchromatic histone lysine methyltransferase 2): Potency 2.5119 uM; Potency 7.9433 uM
- EIF4G1 (eukaryotic translation initiation factor 4 gamma 1)
- GAPDH (glyceraldehyde-3-phosphate dehydrogenase)
- GFER (growth factor, augmenter of liver regeneration)
- GNAI1 (G protein subunit alpha i1)
- GNAO1 (G protein subunit alpha o1)
- GSTO1 (glutathione S-transferase omega 1)
- KEAP1 (kelch like ECH associated protein 1)
- L3MBTL1 (L3MBTL histone methyl-lysine binding protein 1): Potency 2.8184 uM
- LYPLA1 (lysophospholipase 1)
- LYPLA2 (lysophospholipase 2)
- MAP3K3 (mitogen-activated protein kinase kinase kinase 3)
- MAP4K2 (mitogen-activated protein kinase kinase kinase kinase 2): EC50_MICROM 4.02 uM
- MAPT (microtubule associated protein tau): Potency 3.1623 uM; Potency 10.0 uM
- MBD2 (methyl-CpG binding domain protein 2)
- MCL1 (MCL1 apoptosis regulator, BCL2 family member): Absolute IC50 12.46 uM; IC50 54.0 uM
- MPI (mannose phosphate isomerase): IC50 3.55 uM
- NCOA3 (nuclear receptor coactivator 3)
- NFE2L2 (NFE2 like bZIP transcription factor 2)
- NR2E3 (nuclear receptor subfamily 2 group E member 3)
- OXTR (oxytocin receptor)
- PADI4 (peptidyl arginine deiminase 4)
- PAFAH1B2 (platelet activating factor acetylhydrolase 1b catalytic subunit 2)
- PAFAH1B3 (platelet activating factor acetylhydrolase 1b catalytic subunit 3)
- PAFAH2 (platelet activating factor acetylhydrolase 2)
- PLA2G7 (phospholipase A2 group VII)
- PLK1 (polo like kinase 1): Potency 2.6679 uM
- POLB (DNA polymerase beta): Potency 11.2202 uM
- PPARG (peroxisome proliferator activated receptor gamma)
- PPME1 (protein phosphatase methylesterase 1)
- PPP1CA (protein phosphatase 1 catalytic subunit alpha)
- PREPL (prolyl endopeptidase like)
- PRMT1 (protein arginine methyltransferase 1)
- PRNP (prion protein (Kanno blood group))
- PSIP1 (PC4 and SRSF1 interacting protein 1): IC50 0.2119 uM; IC50 1.536 uM
- PTPN22 (protein tyrosine phosphatase non-receptor type 22): DR_IC50 0.48 uM
- RBBP8 (RB binding protein 8, endonuclease)
- RBBP9 (RB binding protein 9, serine hydrolase)
- RGS12 (regulator of G protein signaling 12)
- RGS4 (regulator of G protein signaling 4)
- RGS7 (regulator of G protein signaling 7)
- RGS8 (regulator of G protein signaling 8)
- RIN1 (Ras and Rab interactor 1): IC50 0.83468 uM
- S100A4 (S100 calcium binding protein A4)
- SAE1 (SUMO1 activating enzyme subunit 1)
- SIX1 (SIX homeobox 1)
- TAAR1 (trace amine associated receptor 1)
- TDP2 (tyrosyl-DNA phosphodiesterase 2)
- TNNC1 (troponin C1, slow skeletal and cardiac type)
- TNNI3 (troponin I3, cardiac type)
- TNNT2 (troponin T2, cardiac type)
- TRA (T cell receptor alpha locus)
- TSG101 (tumor susceptibility 101): Potency 1.8337 uM
- UBA2 (ubiquitin like modifier activating enzyme 2)
- UBE2I (ubiquitin conjugating enzyme E2 I)
- UHRF1 (ubiquitin like with PHD and ring finger domains 1)
- VCP (valosin containing protein)
